Organism: Sus scrofa
Source: Gene Ontology annotations
Aspect: biological process
Evidence codes: IBA biological aspect of ancestor; IEA electronic annotation; ISS sequence or structural similarity

Genes annotated directly (2):
- MYC (MYC proto-oncogene, bHLH transcription factor): involved in, IEA; ISS
- YLPM1 (YLP motif containing 1): involved in, IBA

Genes annotated directly: involved in, IEA (9):
ERCC1 MCRS1 SLX1A SMG1 SMG5 SMG6 TERF2 TERF2IP UPF1

Further genes annotated to more specific terms (37):
- CTC1
- STN1 (STN1 subunit of CST complex)
- NABP2 (nucleic acid binding protein 2)
- GNL3L (G protein nucleolar 3 like)
- PIF1 (PIF1 5'-to-3' DNA helicase)
- PPP1R10 (protein phosphatase 1 regulatory subunit 10)
- DCP2 (decapping mRNA 2)
- TFPT (TCF3 fusion partner)
- FBXO4 (F-box protein 4)
- NAT10 (N-acetyltransferase 10)
- PTGES3 (prostaglandin E synthase 3)
- RAD50 (RAD50 double strand break repair protein)
- PML (PML nuclear body scaffold)
- ACTL6A (actin like 6A)
- ATM (ATM serine/threonine kinase)
- NFRKB (nuclear factor related to kappaB binding protein)
- TNKS (tankyrase)
- ATRX (ATRX chromatin remodeler)
- SLX4 (SLX4 structure-specific endonuclease subunit)
- PARN (poly(A)-specific ribonuclease)
- ACD (ACD shelterin complex subunit and telomerase recruitment factor)
- HNRNPA1 (heterogeneous nuclear ribonucleoprotein A1)
- XRCC1 (X-ray repair cross complementing 1)
- INO80C (INO80 complex subunit C)
- INO80 (INO80 complex ATPase subunit)
- ERCC4 (ERCC excision repair 4, endonuclease catalytic subunit)
- TINF2 (TERF1 interacting nuclear factor 2)
- TERF1 (telomeric repeat binding factor 1)
- MRE11 (MRE11 homolog, double strand break repair nuclease)
- SIRT6 (sirtuin 6)
- INO80D (INO80 complex subunit D)
- RTEL1
- TNKS2 (tankyrase 2)
- XRCC5 (X-ray repair cross complementing 5)
- LOC102165761 (heterogeneous nuclear ribonucleoprotein U)
- POT1 (protection of telomeres 1)
- TEN1 (TEN1 subunit of CST complex)

GO term: regulation of telomere maintenance
Any process that modulates the frequency, rate or extent of a process that affects and monitors the activity of telomeric proteins and the length of telomeric DNA.
Identifier: GO:0032204
Parent terms: is a regulation of chromosome organization; is a regulation of DNA metabolic process
Regulates: regulates telomere maintenance
Child terms with annotated genes: negative regulation of telomere maintenance (25); positive regulation of telomere maintenance (26); regulation of telomere maintenance via recombination (1); regulation of telomere capping (11); regulation of telomere maintenance via telomere lengthening (23); regulation of t-circle formation (5); regulation of telomere maintenance in response to DNA damage (10); regulation of telomeric loop disassembly (4)
